Organism: Homo sapiens
Source: SynGO expert annotations, shown on human orthologs

Genes annotated directly (24):
- ACTB (actin beta): (Intact tissue, Cultured neurons, Genetic transformation, Whole-cell patch clamp, Optical physiology) PMID 27840001
- ACTG1 (actin gamma 1): (Intact tissue, Cultured neurons, Genetic transformation, Whole-cell patch clamp, Optical physiology) PMID 27840001
- ARPC3 (actin related protein 2/3 complex subunit 3): (Cultured neurons, Genetic transformation, Whole-cell patch clamp) PMID 34269176
- BCL2L1 (BCL2 like 1): (Cultured neurons, Over-expression, pHluorin assay) PMID 23792689
- BLTP1 (bridge-like lipid transfer protein family member 1): (Intact tissue, Genetic transformation, RNAi / shRNA, Electrophysiology, Optical physiology) PMID 19640479
- CXADR (CXADR cell adhesion molecule): (Cultured neurons, Genetic transformation, Electron Microscopy, Optical physiology, Whole-cell patch clamp) PMID 31043663
- DGKQ (diacylglycerol kinase theta): (Intact tissue, Cultured neurons, Genetic transformation, RNAi / shRNA, Over-expression, Optical physiology, Enzyme assay) PMID 26748701
- KCNC3 (potassium voltage-gated channel subfamily C member 3): (Intact tissue, Genetic transformation, RNAi / shRNA, Whole-cell patch clamp) PMID 33508244
- LRRK2 (leucine rich repeat kinase 2): (Cultured neurons, Genetic transformation, Confocal, Whole-cell patch clamp) PMID 25501810
- MYLK (myosin light chain kinase): (Cultured neurons, Antagonist / agonist, RNAi / shRNA, Whole-cell patch clamp) PMID 27062289
- OPHN1 (oligophrenin 1): (Cultured neurons, RNAi / shRNA, Over-expression, Whole-cell patch clamp, Optical physiology, IP + WB/MSMS) PMID 19481455
- PARK7 (Parkinsonism associated deglycase): (Cultured neurons, Genetic transformation, Over-expression, Confocal, Electron Microscopy) PMID 29386384
- PIP5K1C (phosphatidylinositol-4-phosphate 5-kinase type 1 gamma): (Cultured neurons, Genetic transformation, Electron Microscopy, Electrophysiology, Optical physiology) PMID 15386003
- PPP3CB (protein phosphatase 3 catalytic subunit beta): (Cultured neurons, Genetic transformation, Confocal) PMID 20810903
- PPP3CC (protein phosphatase 3 catalytic subunit gamma): (Cultured neurons, RNAi / shRNA, Optical physiology) PMID 26627835
- PRKN (parkin RBR E3 ubiquitin protein ligase): (Intact tissue, Non-neuronal tissue, RNAi / shRNA, Over-expression, Western blot, IP + WB/MSMS, Voltammetry assay) PMID 29311685
- RAC1 (Rac family small GTPase 1): (Intact tissue, Genetic transformation, Whole-cell patch clamp, Optical physiology) PMID 34269176
- SCAMP5 (secretory carrier membrane protein 5): (Cultured neurons, RNAi / shRNA, Over-expression, Wide-field fluorescence, Microscopy) PMID 25057210; (Cultured neurons, RNAi / shRNA, Optical physiology) PMID 25057210
- SNX9 (sorting nexin 9): (Cultured neurons, RNAi / shRNA, Over-expression, Antibody, Confocal, IP + WB/MSMS) PMID 17681954
- SYT11 (synaptotagmin 11): (Cultured neurons, Genetic transformation, Over-expression, Optical physiology, Voltammetry assay) PMID 29311685
- SYT7 (synaptotagmin 7): (Cultured neurons, Genetic transformation, Over-expression, Electron Microscopy, Confocal, Whole-cell patch clamp, Optical physiology) PMID 14532108
- VAMP4 (vesicle associated membrane protein 4): (Cultured neurons, Genetic transformation, Antagonist / agonist, Microscopy) PMID 26607000
- VPS29 (VPS29 retromer complex component): (Intact tissue, Genetic transformation, Confocal) PMID 32286230
- VPS35 (VPS35 retromer complex component): (Intact tissue, Genetic transformation, Over-expression, Antibody, Electron Microscopy, Confocal, Fluorescence recovery after photobleaching, Whole-cell patch clamp) PMID 28482024

Synaptic term: regulation of synaptic vesicle endocytosis
Identifier: GO:1900242
Parent terms: under synaptic vesicle endocytosis
